positive regulation of myeloid dendritic cell cytokine production
Homo sapiens, Gene Ontology annotations

Any process that activates or increases the frequency, rate, or extent of myeloid dendritic cell cytokine production.

Identifier: GO:0002735
Synonyms: up regulation of myeloid dendritic cell cytokine production; up-regulation of myeloid dendritic cell cytokine production; upregulation of myeloid dendritic cell cytokine production
Parent terms: is a positive regulation of dendritic cell cytokine production; is a regulation of myeloid dendritic cell cytokine production; is a positive regulation of myeloid leukocyte mediated immunity; is a positive regulation of myeloid leukocyte cytokine production involved in immune response
Regulates: positively regulates myeloid dendritic cell cytokine production
Aspect: biological process
Evidence codes: IEA electronic annotation; IMP mutant phenotype; ISS sequence or structural similarity

Genes annotated directly (6):
- TICAM1 (TIR domain containing adaptor molecule 1): involved in, ISS; IEA
- RIGI (RNA sensor RIG-I): involved in, ISS; IEA
- MAVS (mitochondrial antiviral signaling protein): involved in, ISS
- DHX36 (DEAH-box helicase 36): involved in, IEA
- DDX1 (DEAD-box helicase 1): involved in, IEA
- DDX21 (DExD-box helicase 21): involved in, IEA

Shown not to apply (1):
- CAMK4 (calcium/calmodulin dependent protein kinase IV): involved in, IMP PMID:17909078
